# regulation of neurotransmitter secretion (GO:0046928)

Organism: Caenorhabditis elegans
Source: WormEnrichr library GO Biological Process GeneRIF
Set type: genes linked to the term through PubMed papers that mention both

Genes (37):
adr-2, amx-2, atf-7, atg-18, casy-1, cha-1, clec-41, cmk-1, daf-16, daf-2, daf-7, dat-1, dnj-17, dop-3, erg-28, fust-1, gbb-1, gcy-35, glr-1, grk-2, hsf-1, ksr-1, lin-45, nca-2, oig-1,
phb-1, pkc-2, pmk-3, slo-1, tom-1, tph-1, trt-1, tsp-17, unc-13, unc-17, unc-18, unc-3
